Organism: Homo sapiens
Source: miEAA, miRTarBase mature

microRNAs (23):
- hsa-miR-1265
- hsa-miR-128-3p
- hsa-miR-193b-5p
- hsa-miR-197-3p
- hsa-miR-3116
- hsa-miR-3155a
- hsa-miR-3155b
- hsa-miR-3170
- hsa-miR-3690
- hsa-miR-4438
- hsa-miR-4638-3p
- hsa-miR-4662a-5p
- hsa-miR-4676-5p
- hsa-miR-4716-5p
- hsa-miR-484
- hsa-miR-5680
- hsa-miR-575
- hsa-miR-615-3p
- hsa-miR-661
- hsa-miR-6768-5p
- hsa-miR-6855-5p
- hsa-miR-6858-3p
- hsa-miR-6890-5p

microRNA set: CLPP
